Organism: Gallus gallus
Source: Gene Ontology annotations
Aspect: biological process
Evidence codes: IEA electronic annotation

Genes annotated directly (1):
- EPHX2 (epoxide hydrolase 2): involved in, IEA

GO term: stilbene catabolic process
The chemical reactions and pathways resulting in the breakdown of stilbenes, a class of polyketide compounds formed from cinnamic acid and three molecules of malonyl CoA.
Identifier: GO:0046272
Synonyms: stilbene breakdown; stilbene catabolism; stilbene degradation
Parent terms: is a benzene-containing compound metabolic process; is a olefinic compound catabolic process
